Organism: Homo sapiens
Source: Gene Ontology annotations
Aspect: cellular component
Evidence codes: IBA biological aspect of ancestor; IDA direct assay; IPI physical interaction

Genes annotated directly (2):
- NIPBL: part of, IPI PMID:16802858; IDA PMID:22628566; IBA
- MAU2 (MAU2 sister chromatid cohesion factor): part of, IPI PMID:16802858; IDA PMID:22628566; IBA

GO term: Scc2-Scc4 cohesin loading complex
A eukaryotically conserved heterodimeric protein complex (comprising adherin and the chromatid cohesion factor MAU2/Scc4/Ssl3) required for the loading of a cohesin, complex onto DNA.
Identifier: GO:0090694
Synonyms: Mis4-Ssl3 cohesin loading complex
Parent terms: is a SMC loading complex
